Organism: Mus musculus
Source: miEAA, miRPathDB GO Biological process mature

microRNAs (1):
mmu-miR-16-5p

microRNA set: protein localization to centrosome
